GO term: UFM1 ligase activity
Species: Mus musculus
Database: Gene Ontology annotations
Description: Catalysis of the transfer of UFM1 to a substrate protein via the reaction X-UFM1 + S = X + S-UFM1, where X is either an E2 or E3 enzyme, the X-UFM1 linkage is a thioester bond, and the S-UFM1 linkage is an isopeptide bond between the C-terminal amino acid of UFM1 and the epsilon-amino group of lysine residues in the substrate.
Identifier: GO:0061666
Parent terms: is a ubiquitin-like protein ligase activity; is a UFM1 transferase activity
Aspect: molecular function
Evidence codes: IEA electronic annotation; ISO sequence orthology; ISS sequence or structural similarity

Genes annotated directly (1):
- Ufl1 (UFM1 specific ligase 1): enables, IEA; ISS; ISO
